L-methionine salvage
Canis lupus familiaris, Gene Ontology annotations

Any process that generates L-methionine from derivatives of it, without de novo synthesis.

Identifier: GO:0071267
Parent terms: is a amino acid salvage; is a L-methionine biosynthetic process
Aspect: biological process
Evidence codes: IBA biological aspect of ancestor; IEA electronic annotation

Genes annotated directly (4):
- BHMT (betaine--homocysteine S-methyltransferase): involved in, IBA; IEA
- BHMT2 (betaine--homocysteine S-methyltransferase 2): involved in, IBA; IEA
- MTR (5-methyltetrahydrofolate-homocysteine methyltransferase): involved in, IEA
- NIT2 (nitrilase family member 2): involved in, IEA
